Organism: Homo sapiens
Source: ChEA3, ARCHS4 co-expression library
Content: the 300 genes whose expression follows the factor's most closely across public RNA-seq samples

Co-expressed genes (300):
GNAT1 RHO IMPG1 ROM1 AIPL1 PDE6G KCNV2 OPN1LW PRPH2 RCVRN GUCA1A ARR3 GUCA1B ABCA4 GRK1 RBP3 PDE6A SAG NPVF LRIT1 RDH12 TULP1 PDE6H GNGT1 OPN1MW2
CRX RP1 ANO2 SAMD7 PDC CNGB1 GNB3 CDHR1 USH2A RDH8 IMPG2 UNC119 RAX2 SLC1A7 LRIT2 VSX2 GUCY2F GUCA1C MAK ANKRD33 RTBDN CNGA1 RGS9BP CACNA1F CPLX4
RLBP1 SLC24A1 RP1L1 PDE6B HCN1 ABCG4 OPN1MW RS1 CABP5 GUCY2D CLUL1 PCBP4 RORB PRCD DRD4 CPLX3 ESRRB KCNB1 ZNF385A ANKRD33B PLCH2 STK35 TMEM215 SPTBN5 RD3
ENO2 RIMS2 CAMSAP1 RRH EGFLAM GNB1 NEUROD4 FAM169A MPP4 GNAT2 SV2B EPB41L2 PCBP3 GPR179 FMN1 AGAP1 RXRG CRYAA UNC13C CACNA2D4 RAX FRMPD1 PLCD4 RGR DOC2B
CASZ1 PLEKHB1 ELOVL4 STAC2 PTPN13 DSCAML1 ADD1 SGIP1 PROM1 OTX2 RGS8 GPX3 SLC6A6 CABP4 NXNL1 FSTL5 KCNJ14 REEP6 TF ALMS1 MXRA7 GABRR1 TLCD3B TMEM237 FABP12
OSBP2 LACTBL1 GNGT2 GRM6 ATP1A3 TAFA3 EYS MGARP PLCG2 FSCN2 TULP4 SLC38A3 PAQR4 SEPTIN4 DEFB119 DLG4 CLCN4 CABP2 SCAMP5 SLC23A2 FRZB ATP8A2 PDE6C THSD7B ATP1B2
CDC42EP4 RPGRIP1 CRB1 WIF1 ASH2LP1 RTN4RL1 CHRNA3 MADD ADCY1 ILDR2 CDK5R2 NRTN RAB3A RASGRF2 DDC VOPP1 TMEM244 WNK2 VAT1L SORCS2 SYP STXBP1 ZMYND19 KIAA1614 SNAP91
RIMKLA UBAP1L MAB21L1 IQSEC1 SSX2IP RHBDL3 TUB YPEL2 CDH23 SAMD11 GABRR3 ARHGEF9 ESPN NEURL1 GPR37 SNCB IQSEC3 KLHL8 NEFH SLC17A7 LHX4 STX3 CKB NLK CCDC85C
NDNF RASSF2 VSX1 EML1 GNAZ SERINC4 NDRG4 HMX1 PTPRU WASF3 UNC13B ZNF782 WBP2 GLB1L2 CORO2B DGKE KATNIP TMEM108 RPE65 AGPAT3 NR1D1 GABRR2 PTP4A3 ABCA7 VAMP2
ZNF385B ATP6V0A1 CADPS CLSTN1 LAPTM4B SIX6 DKK3 NTNG2 LGR4 AMIGO1 WDTC1 GPR137B ACSL6 CTNNA2 CADM2 LGALSL BHLHE41 SLC4A7 MINAR1 CHRNB2 PPIP5K1 CADM1 GNB5 TJP2 VAX2
SLC12A5 NAPB OPN1SW ARL3 GDF10 FRMPD2 CIRBP IMPDH1 LRFN2 TRAK1 REEP2 ESRRG LBHD1 PPP2R2B DDB1 PITPNM1 GRINA RALGAPA1 USP2 CAMK1D CRY2 LMTK2 LIN7A EFR3A FAM222A
AGTPBP1 CEND1 NSF ANK2 DOK6 LRIT3 CNKSR2 FRMPD2B MTCL1 NBEA TDRD7 HSPA12A ATP13A2 DNAH17 MYO7A NR2E3 AMPH HK1 OPN1MW3 GRIK1 NCOA1 AANAT KIF1B ELSPBP1 PODXL2

Transcription factor: NRL (neural retina leucine zipper)
